# amide biosynthetic process (GO:0043604)

Organism: Caenorhabditis elegans
Source: WormEnrichr library GO Biological Process AutoRIF
Set type: genes linked to the term through PubMed papers that mention both

Genes (21):
- alfa-1 (ALS/FTD Associated gene homolog)
- cpl-1 (Cathepsin L-like)
- cyp-13A12 (Cytochrome P450)
- cyp-25A1 (Cytochrome P450)
- cyp-33C8 (CYtochrome P450 family)
- daf-16 (Forkhead box protein O)
- egl-3 (Neuroendocrine convertase 2)
- flp-21 (GLGPRPLRF-amide)
- ges-1 (Gut esterase 1)
- glf-1 (Amine oxidase domain-containing protein)
- hyl-2 (Ceramide synthase hyl-2)
- nfyb-1 (Nuclear transcription factor Y subunit nfyb-1)
- nhr-25 (Nuclear hormone receptor family member nhr-25)
- nlp-8 (SFDRMGGTEFGLM)
- str-217 (G-protein coupled receptor str-217)
- swip-10 (Metallo-beta-lactamase domain-containing protein 1)
- ugt-18 (UDP-glucuronosyltransferase)
- ugt-19 (glucuronosyltransferase)
- ugt-41 (glucuronosyltransferase)
- ugt-63 (glucuronosyltransferase)
- xol-1 (XO lethal protein 1)
